Organism: Homo sapiens
Source: Harmonizome dataset DGIdb Drug Targets 2026
Set type: drug
Association: protein-drug associations by data aggregation and curation
Measurement: association by data aggregation

Genes (38):
- SPINT1 (serine peptidase inhibitor, Kunitz type 1)
- CCNA2 (cyclin A2)
- ST14 (ST14 transmembrane serine protease matriptase)
- MC2R (melanocortin 2 receptor)
- SIRT5 (sirtuin 5)
- SIRT3 (sirtuin 3)
- FOLH1 (folate hydrolase 1)
- IFNG (interferon gamma)
- DDIT3 (DNA damage inducible transcript 3)
- RYR2 (ryanodine receptor 2)
- FSHR (follicle stimulating hormone receptor)
- PIK3CB (phosphatidylinositol-4,5-bisphosphate 3-kinase catalytic subunit beta)
- P2RY13 (purinergic receptor P2Y13)
- P2RX3 (purinergic receptor P2X 3)
- NTRK1 (neurotrophic receptor tyrosine kinase 1)
- SIRT1 (sirtuin 1)
- P2RY11 (purinergic receptor P2Y11)
- HPSE (heparanase)
- P2RY6 (pyrimidinergic receptor P2Y6)
- RYR1 (ryanodine receptor 1)
- P2RY2 (purinergic receptor P2Y2)
- USP2 (ubiquitin specific peptidase 2)
- PIN1 (peptidylprolyl cis/trans isomerase, NIMA-interacting 1)
- P2RY1 (purinergic receptor P2Y1)
- PIK3CA (phosphatidylinositol-4,5-bisphosphate 3-kinase catalytic subunit alpha)
- TDP1 (tyrosyl-DNA phosphodiesterase 1)
- KMT2A (lysine methyltransferase 2A)
- GLS (glutaminase)
- MPHOSPH8 (M-phase phosphoprotein 8)
- RECQL (RecQ like helicase)
- APEX1 (apurinic/apyrimidinic endodeoxyribonuclease 1)
- CBX1 (chromobox 1)
- FEN1 (flap structure-specific endonuclease 1)
- USP1 (ubiquitin specific peptidase 1)
- POLK (DNA polymerase kappa)
- HSD17B10 (hydroxysteroid 17-beta dehydrogenase 10)
- VDR (vitamin D receptor)
- EHMT2 (euchromatic histone lysine methyltransferase 2)

Gene set: SURAMIN
Link: https://dgidb.org/results?searchType=drug&searchTerms=SURAMIN
